neurotransmitter transport
Danio rerio, Gene Ontology annotations

The directed movement of a neurotransmitter into, out of or within a cell, or between cells, by means of some agent such as a transporter or pore. Neurotransmitters are any chemical substance that is capable of transmitting (or inhibiting the transmission of) a nerve impulse from a neuron to another cell.

Identifier: GO:0006836
Parent terms: is a transport
Child terms with annotated genes: neurotransmitter uptake (3); neurotransmitter secretion (31); neurotransmitter loading into synaptic vesicle (5)
Aspect: biological process
Evidence codes: IEA electronic annotation

Genes annotated directly: involved in, IEA (10):
slc6a1a, slc18a3a, slc18a3b, cplx2b, slc6a1l, slc6a6a, cyp11c1, cplx1, slc18a2, slc6a6b

Further genes annotated to more specific terms (36):
- syt5b (synaptotagmin Vb)
- snap23.1 (synaptosome associated protein 23.1)
- syt1a (synaptotagmin Ia)
- syt7a (synaptotagmin VIIa)
- snap25a (synaptosome associated protein 25a)
- snap47 (synaptosome associated protein 47)
- cadpsb (calcium dependent secretion activator b)
- lin7b (lin-7 cell polarity scaffold B)
- slc6a2 (solute carrier family 6 member 2)
- snap25b (synaptosome associated protein 25b)
- stxbp1a (syntaxin binding protein 1a)
- syt2b (synaptotagmin IIb)
- otofa (otoferlin a)
- sv2a (synaptic vesicle glycoprotein 2A)
- syt13 (synaptotagmin XIII)
- cadps2 (calcium dependent secretion activator 2)
- syn2a (synapsin IIa)
- syn2b (synapsin IIb)
- slc17a7b (solute carrier family 17 member 7b)
- slc17a6b (solute carrier family 17 member 6b)
- slc17a6a (solute carrier family 17 member 6a)
- snapin (SNAP associated protein)
- slc29a4a (solute carrier family 29 member 4a)
- syt7b (synaptotagmin VIIb)
- syn3 (synapsin III)
- syt11a (synaptotagmin XIa)
- snap23.2 (synaptosome associated protein 23.2)
- syt2a (synaptotagmin IIa)
- slc17a8 (solute carrier family 17 member 8)
- cadpsa (calcium dependent secretion activator a)
- pdzd11 (PDZ domain containing 11)
- lin7a (lin-7 cell polarity scaffold A)
- syt11b (synaptotagmin XIb)
- snap29 (synaptosome associated protein 29)
- syn1 (synapsin I)
- rims3 (regulating synaptic membrane exocytosis 3)
